# Wnt signaling pathway (GO:0016055)

Organism: Drosophila melanogaster
Source: FlyEnrichr library GO Biological Process GeneRIF
Set type: genes linked to the term through PubMed papers that mention both

Genes (17):
192347, Apc, Apc2, arm, Axn, bel, brat, bsk, dlg1, dsh, gro, hyd, lgs, pan, Ubx, wg, Wnt4
